# hypomyelinating leukodystrophy

Organism: Caenorhabditis elegans
Source: Alliance of Genome Resources disease annotations
Evidence codes: IEA electronic annotation

A leukodystrophy characterized by improper formation of the myelin sheath in the central nervous system resulting in T2 hyperintensity and variable T1 signal on magnetic resonance imaging.

Associated genes (7):
- F33D4.4 (Putative sphingolipid delta(4)-desaturase): implicated via orthology, IEA based on degs1 (Dre)
- rpac-40 (DNA-directed RNA polymerases I and III subunit RPAC1): implicated via orthology, IEA based on RPC40 (Sce)
- rpc-1 (DNA-directed RNA polymerase subunit): implicated via orthology, IEA based on RPO31 (Sce)
- rpc-11 (DNA-directed RNA polymerase subunit;TFIIS-type domain-containing protein): implicated via orthology, IEA based on RPC11 (Sce)
- rpc-2 (DNA-directed RNA polymerase subunit beta): implicated via orthology, IEA based on RET1 (Sce)
- rpoa-1 (DNA-directed RNA polymerase I subunit RPA1;DNA-directed RNA polymerase subunit): implicated via orthology, IEA based on POLR1A (Hsa)
- ttm-5 (Putative sphingolipid delta(4)-desaturase/C4-monooxygenase): implicated via orthology, IEA based on degs1 (Dre)

Further genes annotated to more specific terms (14):
- pycr-1 (Pyrroline-5-carboxylate reductase)
- vps-11 (Vacuolar protein sorting-associated protein 11 homolog)
- hsp-60 (Chaperonin homolog Hsp-60, mitochondrial;Heat shock protein 60)
- nmgp-1 (Neuronal Membrane GlycoProtein)
- pst-1 (Adenosine 3'-phospho 5'-phosphosulfate transporter 1)
- ben-1 (Tubulin beta chain)
- D1069.3 (COP9 signalosome complex subunit 3;Hyccin)
- F42A6.6 (Hikeshi-like N-terminal domain-containing protein;Hikeshi-like domain-containing protein)
- tbb-4 (Tubulin beta-4 chain)
- nonu-1 (Smr domain-containing protein)
- rars-1 (putative arginine--tRNA ligase, cytoplasmic)
- ufm-1 (Ubiquitin-fold modifier 1)
- ears-1 (glutamate--tRNA ligase)
- tbb-1 (Tubulin beta chain)

Identifier: DOID:0060786
Synonyms: HLD
Parent terms: is a leukodystrophy; is a Hereditary Central Nervous System Demyelinating Diseases
Child terms with annotated genes: hypomyelinating leukodystrophy 10 (1); hypomyelinating leukodystrophy 4 (1); hypomyelinating leukodystrophy 9 (1); hypomyelinating leukodystrophy 11 (1); hypomyelinating leukodystrophy 5 (1); hypomyelinating leukodystrophy 7 (1); hypomyelinating leukodystrophy 13 (1); hypomyelinating leukodystrophy 12 (1); hypomyelinating leukodystrophy 8 (1); hypomyelinating leukodystrophy 6 (3); hypomyelinating leukodystrophy 15 (1); hypomyelinating leukodystrophy 18 (2); hypomyelinating leukodystrophy 26 (1); hypomyelinating leukodystrophy 21 (1); hypomyelinating leukodystrophy 14 (1); hypomyelinating leukodystrophy 20 (1); Pelizaeus-Merzbacher disease (1)
